GOLD domain containing
Homo sapiens, HGNC gene groups

References: PMID:12049664.

Identifier: HGNC group 1062
Child terms with annotated genes: SEC14 family (SEC14) (6); Transmembrane p24 trafficking proteins (TMED) (10)

Members (3):
- FYCO1 (FYVE and coiled-coil domain autophagy adaptor 1)
- ABCD3 (ATP binding cassette subfamily D member 3)
- TMED8 (transmembrane p24 trafficking protein family member 8)

Further genes annotated to more specific terms (16):
SEC14L1, SEC14L2, SEC14L3, SEC14L4, SEC14L5, SEC14L6, TMED1, TMED10, TMED11P, TMED2, TMED3, TMED4, TMED5, TMED6, TMED7, TMED9
